GO term: apoptotic signaling pathway
Species: Danio rerio
Database: Gene Ontology annotations
Description: The series of molecular signals which triggers the apoptotic death of a cell. The pathway starts with reception of a signal, and ends when the execution phase of apoptosis is triggered.
Identifier: GO:0097190
Synonyms: apoptotic signalling pathway; induction of apoptosis by extracellular signals
Parent terms: is a signal transduction; part of apoptotic process
Child terms with annotated genes: release of cytochrome c from mitochondria (2); extrinsic apoptotic signaling pathway (10); intrinsic apoptotic signaling pathway (36); mitochondrial outer membrane permeabilization (2)
Aspect: biological process
Evidence codes: IBA biological aspect of ancestor; IEA electronic annotation

Genes annotated directly (3):
- apaf1 (apoptotic peptidase activating factor 1): involved in, IEA
- casp8ap2 (caspase 8 associated protein 2): involved in, IEA
- mllt11 (MLLT11 transcription factor 7 cofactor): involved in, IEA

Genes annotated directly: involved in, IBA (4):
- dap (death associated protein)
- dapl1b.1 (death associated protein like 1b, tendem duplicate 1)
- tfpt (TCF3 (E2A) fusion partner)
- tm2d1 (TM2 domain containing 1)

Further genes annotated to more specific terms (45):
- ifi27.4 (interferon alpha inducible protein 27.4)
- casp9 (caspase 9, apoptosis-related cysteine peptidase)
- ifi27.6 (interferon alpha inducible protein 27.6)
- bcl2l16 (BCL2 like 16)
- atr (ATR checkpoint kinase)
- prkdc (protein kinase, DNA-activated, catalytic subunit)
- ifi27.3 (interferon alpha inducible protein 27.3)
- fadd (Fas associated via death domain)
- ppp1r13ba (protein phosphatase 1, regulatory subunit 13Ba)
- znf385b (zinc finger protein 385B)
- bada (BCL2 associated agonist of cell death a)
- rhot2 (ras homolog family member T2)
- ddit3 (DNA damage inducible transcript 3)
- si:dkey-10c21.1 (si:dkey-10c21.1)
- rnf41 (ring finger protein 41)
- map3k5 (mitogen-activated protein kinase kinase kinase 5)
- toporsb (topoisomerase I binding, arginine/serine-rich b)
- ppp1r13bb (protein phosphatase 1, regulatory subunit 13Bb)
- xrcc5 (X-ray repair complementing 5)
- diablob (diablo, IAP-binding mitochondrial protein b)
- ifi27.7 (interferon alpha inducible protein 27.7)
- siva1 (SIVA1, apoptosis-inducing factor)
- toporsa (topoisomerase I binding, arginine/serine-rich a)
- tmem109 (transmembrane protein 109)
- atf4a (activating transcription factor 4a)
- tmem117 (transmembrane protein 117)
- rhot1a (ras homolog family member T1a)
- bcl2b (BCL2 apoptosis regulator b)
- ifi27.2 (interferon alpha inducible protein 27.2)
- atm (ATM serine/threonine kinase)
- uacaa (uveal autoantigen with coiled-coil domains and ankyrin repeats a)
- tp53bp2b (tumor protein p53 binding protein, 2b)
- pycard (PYD and CARD domain containing)
- dedd2 (death effector domain containing 2)
- chek1 (checkpoint kinase 1)
- tradd (tnfrsf1a-associated via death domain)
- hic1 (HIC ZBTB transcriptional repressor 1)
- tp63 (tumor protein p63)
- jmy (junction mediating and regulatory protein, p53 cofactor)
- tp53 (tumor protein p53)
- tnfrsfa (tumor necrosis factor receptor superfamily, member a)
- coa8 (cytochrome c oxidase assembly factor 8)
- bag6l (BCL2 associated athanogene 6, like)
- phlda3 (pleckstrin homology-like domain, family A, member 3)
- ifi27.8 (interferon alpha inducible protein 27.8)
